interferon-gamma production
Homo sapiens, Harmonizome dataset GO Biological Process Annotations

The appearance of interferon-gamma due to biosynthesis or secretion following a cellular stimulus, resulting in an increase in its intracellular or extracellular levels. Interferon-gamma is also known as type II interferon. (Gene Ontology, GO_0032609)

Link: http://amigo.geneontology.org/amigo/term/GO:0032609
Set type: biological process
Association: gene-biological process associations from curated gene annotations
Measurement: association by literature curation

Genes (9):
- AVPR2 (arginine vasopressin receptor 2)
- AZI2 (5-azacytidine induced 2)
- EOMES (eomesodermin)
- IL12RB2 (interleukin 12 receptor subunit beta 2)
- ITK (IL2 inducible T cell kinase)
- LILRB1 (leukocyte immunoglobulin like receptor B1)
- RUNX3 (RUNX family transcription factor 3)
- TLR4 (toll like receptor 4)
- TXK (TXK tyrosine kinase)
